Disease: malignant astrocytoma
Species: Mus musculus
Database: Alliance of Genome Resources disease annotations
Description: A malignant glioma that is has material basis in astrocyte cells, a type of star-shaped glial cell, located in the brain and spinal cord.
Identifier: DOID:3069
Synonyms: astrocytic glioma; astrocytic gliomas; astrocytic tumor; astrocytoma; astrocytoma, no ICD-O subtype; astrocytomas
Parent terms: is a high grade glioma; is a cerebrum cancer
Child terms with annotated genes: melanoma and neural system tumor syndrome (2); glioblastoma (83); anaplastic astrocytoma (2); childhood astrocytic tumor (1); pilocytic astrocytoma (1); fibrillary astrocytoma (1); astroblastoma (69)
Evidence codes: IEA electronic annotation; TAS traceable author statement

Associated genes (41):
- Adgrb1 (adhesion G protein-coupled receptor B1): marker via orthology, IEA based on ADGRB1 (Hsa)
- Akt1 (Akt serine/threonine kinase 1): marker via orthology, IEA based on AKT1 (Hsa)
- Akt2 (Akt serine/threonine kinase 2): marker via orthology, IEA based on AKT2 (Hsa)
- Akt3 (Akt serine/threonine kinase 3): marker via orthology, IEA based on AKT3 (Hsa)
- Anxa1 (annexin A1): marker via orthology, IEA based on ANXA1 (Hsa)
- Atrx (ATRX, chromatin remodeler): marker via orthology, IEA based on ATRX (Hsa)
- Braf (B-Raf proto-oncogene, serine/threonine kinase): implicated via orthology, IEA based on BRAF (Hsa)
- Brd7 (bromodomain containing 7): marker via orthology, IEA based on BRD7 (Hsa)
- Bst2 (bone marrow stromal cell antigen 2): marker via orthology, IEA based on BST2 (Hsa)
- Cadm2 (cell adhesion molecule 2): implicated via orthology, IEA based on CADM2 (Hsa)
- Camk2g (calcium/calmodulin-dependent protein kinase II gamma): marker via orthology, IEA based on CAMK2G (Hsa)
- Ccnd1 (cyclin D1): marker via orthology, IEA based on CCND1 (Hsa)
- Dok2 (docking protein 2): marker via orthology, IEA based on DOK2 (Hsa)
- Fubp1 (far upstream element (FUSE) binding protein 1): marker via orthology, IEA based on FUBP1 (Hsa)
- Gstm1 (glutathione S-transferase, mu 1): implicated via orthology, IEA based on GSTM1 (Hsa)
- Gstm2 (glutathione S-transferase, mu 2): implicated via orthology, IEA based on GSTM1 (Hsa)
- Gstm3 (glutathione S-transferase, mu 3): implicated via orthology, IEA based on GSTM1 (Hsa)
- Gstm6 (glutathione S-transferase, mu 6): implicated via orthology, IEA based on GSTM1 (Hsa)
- Gstp1 (glutathione S-transferase, pi 1): implicated via orthology, IEA based on GSTP1 (Hsa)
- Gstp2 (glutathione S-transferase, pi 2): implicated via orthology, IEA based on GSTP1 (Hsa)
- Gstp3 (glutathione S-transferase pi 3): implicated via orthology, IEA based on GSTP1 (Hsa)
- Hras (Hras proto-oncogene, GTPase): implicated, TAS (Tg(GFAP-Hras1)2Agu) PMID:11325859
- Il16 (interleukin 16): marker via orthology, IEA based on IL16 (Hsa)
- Kras (Kras proto-oncogene, GTPase): implicated via orthology, IEA based on KRAS (Hsa)
- Map2k3 (mitogen-activated protein kinase kinase 3): marker via orthology, IEA based on MAP2K3 (Hsa)
- Mir155hg (Mir155 host gene (non-protein coding)): marker via orthology, IEA based on MIR155HG (Hsa)
- Mmp1a (matrix metallopeptidase 1a (interstitial collagenase)): implicated via orthology, IEA based on MMP1 (Hsa)
- Mmp1b (matrix metallopeptidase 1b (interstitial collagenase)): implicated via orthology, IEA based on MMP1 (Hsa)
- Mre11a (MRE11A homolog A, double strand break repair nuclease): marker via orthology, IEA based on MRE11 (Hsa)
- Nedd8 (neural precursor cell expressed, developmentally down-regulated gene 8): marker via orthology, IEA based on NEDD8 (Hsa)
- Nf1 (neurofibromin 1): marker via orthology, IEA based on NF1 (Hsa)
- Pcmt1 (protein-L-isoaspartate (D-aspartate) O-methyltransferase 1): marker via orthology, IEA based on PCMT1 (Hsa)
- Slc7a5 (solute carrier family 7 (cationic amino acid transporter, y+ system), member 5): marker via orthology, IEA based on SLC7A5 (Hsa)
- Tubb1 (tubulin, beta 1 class VI): implicated via orthology, IEA based on TUB2 (Sce)
- Tubb2a (tubulin, beta 2A class IIA): implicated via orthology, IEA based on TUB2 (Sce)
- Tubb2b (tubulin, beta 2B class IIB): implicated via orthology, IEA based on TUB2 (Sce)
- Tubb3 (tubulin, beta 3 class III): implicated via orthology, IEA based on TUB2 (Sce)
- Tubb4a (tubulin, beta 4A class IVA): implicated via orthology, IEA based on TUB2 (Sce)
- Tubb4b (tubulin, beta 4B class IVB): implicated via orthology, IEA based on TUB2 (Sce)
- Tubb5 (tubulin, beta 5 class I): implicated via orthology, IEA based on TUB2 (Sce)
- Tubb6 (tubulin, beta 6 class V): implicated via orthology, IEA based on TUB2 (Sce)

Further genes annotated to more specific terms (132):
- Kif1b (kinesin family member 1B)
- Ptn (pleiotrophin)
- Llgl2 (LLGL2 scribble cell polarity complex component)
- Cpe (carboxypeptidase E)
- Mir139 (microRNA 139)
- Mir542 (microRNA 542)
- Scnn1a (sodium channel, nonvoltage-gated 1 alpha)
- Chaf1b (chromatin assembly factor 1, subunit B)
- E2f1 (E2F transcription factor 1)
- Pik3cb (phosphatidylinositol-4,5-bisphosphate 3-kinase catalytic subunit beta)
- Llgl1 (LLGL1 scribble cell polarity complex component)
- Aspm (abnormal spindle microtubule assembly)
- Adgrl4 (adhesion G protein-coupled receptor L4)
- Alk (anaplastic lymphoma kinase)
- Rpl35a (ribosomal protein L35A)
- Nfkbia (nuclear factor of kappa light polypeptide gene enhancer in B cells inhibitor, alpha)
- Becn1 (beclin 1, autophagy related)
- Cdkn2a (cyclin dependent kinase inhibitor 2A)
- Tsc2 (TSC complex subunit 2)
- Ptprb (protein tyrosine phosphatase receptor type B)
- Kdr (kinase insert domain protein receptor)
- Serpinf1 (serine (or cysteine) peptidase inhibitor, clade F, member 1)
- Cdk4 (cyclin dependent kinase 4)
- Heatr1 (HEAT repeat containing 1)
- Pdgfrb (platelet derived growth factor receptor, beta polypeptide)
- Mmp9 (matrix metallopeptidase 9)
- Nras (Nras proto-oncogene, GTPase)
- Ntrk1 (neurotrophic tyrosine kinase, receptor, type 1)
- Hif1a (hypoxia inducible factor 1, alpha subunit)
- Brca2 (breast cancer 2, early onset)
- Usp22 (ubiquitin specific peptidase 22)
- Mtr (5-methyltetrahydrofolate-homocysteine methyltransferase)
- Actr3 (ARP3 actin-related protein 3)
- Sncg (synuclein, gamma)
- Ddx3y (DEAD box helicase 3, Y-linked)
- Nodal (nodal growth differentiation factor)
- Cd55 (CD55 molecule, decay accelerating factor for complement)
- Ezh2 (enhancer of zeste 2 polycomb repressive complex 2 subunit)
- Cpeb1 (cytoplasmic polyadenylation element binding protein 1)
- Idh1 (isocitrate dehydrogenase 1 (NADP+), soluble)
- Lbp (lipopolysaccharide binding protein)
- Ncam1 (neural cell adhesion molecule 1)
- Mgmt (O-6-methylguanine-DNA methyltransferase)
- Pdgfb (platelet derived growth factor subunit B)
- Alkal2 (ALK and LTK ligand 2)
- Mir31 (microRNA 31)
- Pdgfra (platelet derived growth factor receptor, alpha polypeptide)
- Ddx3x (DEAD box helicase 3, X-linked)
- Ptch2 (patched 2)
- Cbx8 (chromobox 8)
- Rtel1 (regulator of telomere elongation helicase 1)
- Smo (smoothened, frizzled class receptor)
- Mmp2 (matrix metallopeptidase 2)
- Lrrc32 (leucine rich repeat containing 32)
- Stat3 (signal transducer and activator of transcription 3)
- Apc (APC, WNT signaling pathway regulator)
- Gpr161 (G protein-coupled receptor 161)
- Sufu (SUFU negative regulator of hedgehog signaling)
- Stat5a (signal transducer and activator of transcription 5A)
- Mmp7 (matrix metallopeptidase 7)
- Ltk (leukocyte tyrosine kinase)
- Eef2 (eukaryotic translation elongation factor 2)
- Map2k2 (mitogen-activated protein kinase kinase 2)
- Pik3cd (phosphatidylinositol-4,5-bisphosphate 3-kinase catalytic subunit delta)
- Dmbt1 (deleted in malignant brain tumors 1)
- Trp53 (transformation related protein 53)
- Fabp7 (fatty acid binding protein 7, brain)
- Rpl5 (ribosomal protein L5)
- Usp51 (ubiquitin specific protease 51)
- Mapk1 (mitogen-activated protein kinase 1)
- Pole (polymerase (DNA directed), epsilon)
- Ptgs1 (prostaglandin-endoperoxide synthase 1)
- Mdm2 (MDM2 proto-oncogene)
- Lztr1 (leucine-zipper-like transcriptional regulator, 1)
- Snrpe (small nuclear ribonucleoprotein E)
- Ptch1 (patched 1)
- Kcnc2 (potassium voltage gated channel, Shaw-related subfamily, member 2)
- Nkain2 (Na+/K+ transporting ATPase interacting 2)
- Usp27x (ubiquitin specific peptidase 27, X chromosome)
- Ifnb1 (interferon beta 1, fibroblast)
- Gas7 (growth arrest specific 7)
- Enpp1 (ectonucleotide pyrophosphatase/phosphodiesterase 1)
- Cd55b (CD55 molecule, decay accelerating factor for complement B)
- Flt3l (FMS-like tyrosine kinase 3 ligand)
- Pdpn (podoplanin)
- Egf (epidermal growth factor)
- Map1lc3a (microtubule-associated protein 1 light chain 3 alpha)
- Ctsb (cathepsin B)
- Kdm4b (lysine (K)-specific demethylase 4B)
- Nme1 (NME/NM23 nucleoside diphosphate kinase 1)
- Serping1 (serine (or cysteine) peptidase inhibitor, clade G, member 1)
- Gstt1 (glutathione S-transferase, theta 1)
- L1cam (L1 cell adhesion molecule)
- Mtfp1 (mitochondrial fission process 1)
- Cbx7 (chromobox 7)
- Xrcc1 (X-ray repair complementing 1)
- Pik3r1 (phosphoinositide-3-kinase regulatory subunit 1)
- Nsd1 (nuclear receptor-binding SET-domain protein 1)
- Fas (Fas cell surface death receptor)
- Usp3 (ubiquitin specific peptidase 3)
- Ndrg4 (N-myc downstream regulated gene 4)
- Trp73 (transformation related protein 73)
- Igf1r (insulin-like growth factor I receptor)
- Rb1 (RB transcriptional corepressor 1)
- Ctsh (cathepsin H)
- Elp1 (elongator complex protein 1)
- Mycs (myc-like oncogene, s-myc protein)
- Fxn (frataxin)
- Cbx6 (chromobox 6)
- Alkal1 (ALK and LTK ligand 1)
- Ifng (interferon gamma)
- Kdm1b (lysine (K)-specific demethylase 1B)
- Phox2b (paired-like homeobox 2b)
- Pecam1 (platelet/endothelial cell adhesion molecule 1)
- Mycn (Mycn proto-oncogene, bHLH transcription factor)
- Pgf (placental growth factor)
- Ctnnb1 (catenin beta 1)
- Bag3 (BCL2-associated athanogene 3)
- Arrb2 (arrestin, beta 2)
- Arid1a (AT-rich interaction domain 1A)
- Arid1b (AT-rich interaction domain 1B)
- Alox5ap (arachidonate 5-lipoxygenase activating protein)
- D1Pas1 (DNA segment, Chr 1, Pasteur Institute 1)
- Tnc (tenascin C)
- Cdkn2b (cyclin dependent kinase inhibitor 2B)
- Pramel13 (PRAME like 13)
- Lin28b (lin-28 homolog B)
- Kdm4c (lysine (K)-specific demethylase 4C)
- Chi3l1 (chitinase 3 like 1)
- Ptgs2 (prostaglandin-endoperoxide synthase 2)
- Chaf1a (chromatin assembly factor 1, subunit A)
- Cdk6 (cyclin dependent kinase 6)
